Gene list: gfp as control
Species: Homo sapiens
Database: Enrichr library Enrichr Users Contributed Lists 2020
Set type: gene lists contributed by users
Resource: https://maayanlab.cloud/Enrichr

Genes (52):
- ACOT1 (acyl-CoA thioesterase 1)
- ACOT2 (acyl-CoA thioesterase 2)
- AKAP9 (A-kinase anchoring protein 9)
- ANKRD12 (ankyrin repeat domain 12)
- AP5M1 (adaptor related protein complex 5 subunit mu 1)
- ARHGAP18 (Rho GTPase activating protein 18)
- ASPRV1 (aspartic peptidase retroviral like 1)
- ATAD2B (ATPase family AAA domain containing 2B)
- BAZ1A (bromodomain adjacent to zinc finger domain 1A)
- BIRC6 (baculoviral IAP repeat containing 6)
- BLZF1 (basic leucine zipper nuclear factor 1)
- CLK4 (CDC like kinase 4)
- DCLRE1C (DNA cross-link repair 1C)
- DDX46 (DEAD-box helicase 46)
- DNA2 (DNA replication helicase/nuclease 2)
- DYNC2H1 (dynein cytoplasmic 2 heavy chain 1)
- FRYL (FRY like transcription coactivator)
- FZD6 (frizzled class receptor 6)
- GOLGA4 (golgin A4)
- GOLGA5 (golgin A5)
- GOLGB1 (golgin B1)
- IBTK (inhibitor of Bruton tyrosine kinase)
- KCTD6 (potassium channel tetramerization domain containing 6)
- KIF4A (kinesin family member 4A)
- KIF4B (kinesin family member 4B)
- MBNL1 (muscleblind like splicing regulator 1)
- MET (MET proto-oncogene, receptor tyrosine kinase)
- MIER3 (MIER family member 3)
- MSL2 (MSL complex subunit 2)
- MYL9 (myosin light chain 9)
- NAPEPLD (N-acyl phosphatidylethanolamine phospholipase D)
- NCOA2 (nuclear receptor coactivator 2)
- PPP1R9A (protein phosphatase 1 regulatory subunit 9A)
- RAPGEF2 (Rap guanine nucleotide exchange factor 2)
- RBM25 (RNA binding motif protein 25)
- SNX16 (sorting nexin 16)
- SOS1 (SOS Ras/Rac guanine nucleotide exchange factor 1)
- SREK1 (splicing regulatory glutamic acid and lysine rich protein 1)
- STBD1 (starch binding domain 1)
- THNSL1 (threonine synthase like 1)
- TMEM168 (transmembrane protein 168)
- TMEM238 (transmembrane protein 238)
- TRAPPC13 (trafficking protein particle complex subunit 13)
- TTC3 (tetratricopeptide repeat domain 3)
- UBR2 (ubiquitin protein ligase E3 component n-recognin 2)
- VPS13A (vacuolar protein sorting 13 homolog A)
- VPS13C (vacuolar protein sorting 13 homolog C)
- XKR6 (XK related 6)
- ZEB1 (zinc finger E-box binding homeobox 1)
- ZFYVE16 (zinc finger FYVE-type containing 16)
- ZMYM4 (zinc finger MYM-type containing 4)
- ZNF365 (zinc finger protein 365)
